Organism: Homo sapiens
Source: Enrichr library TISSUES Curated 2025 (part 1 of 2)
Set type: genes or proteins expressed in a tissue or cell type
Resource: https://tissues.jensenlab.org/Search

Genes (3920):
ASAH1, PSEN2, RBM15, NDN, HPD, FIP1L1, SNAI1, XPO1, ATG10, CEP104, ADAM2, DAZL, SLC30A9, DEPDC5, EFHB, MATCAP2, DNAI1, ABHD15, ANKRD49, CCDC92, IGSF1, NCBP1, LRWD1, HYLS1, SH2D6,
UEVLD, AKAP1, ZNF586, CCDC181, RB1, SPMAP2, TDRD3, PHF13, RAD23B, NSUN7, CTPS2, LPGAT1, SSX3, MINDY4, DTL, FRMD8, CAB39, SET, CCDC6, KANK1, ZNF333, ZNF701, PRSS12, SNIP1, ZNF548,
PROK1, COTL1, TWF1, MSR1, FAM76B, RBM34, MYNN, TVP23C-CDRT4, EIF2S3B, ZNF300, GNPTG, RCOR3, LPIN1, TCTN3, RABEP1, TMEM167B, HDHD5, CPLANE1, FXYD1, EFCAB3, RFXAP, OR2L2, CDHR1, VTA1, PLEKHH3,
ZDHHC21, LOC112694756, MIOS, AKR1B10, ITGA3, HIPK4, TESK2, FAM9B, BRD8, STARD9, LRCH3, MADD, SYTL2, TBC1D15, MBTPS1, RNF4, ATP5IF1, LRRC27, GSTO2, TRIM14, PLXDC1, INTS13, BRD4, TRIM10, CNEP1R1,
AGBL5, ALG13, SLC12A7, ZBTB37, CSNK1A1L, SPATA17, BAZ2B, SIRT4, GPD2, ACTL9, MIPEP, PSMD14, HLF, HYPK, ERI2, ZNF169, TNFSF4, FAM13B, AKAP3, VARS2, KRT8, CCDC126, SF3B4, FOXM1, CXXC1,
DHDDS, PDIK1L, TBC1D26, GARNL3, GRK4, RAP1B, IGFN1, COBL, USP46, SLC46A3, ABHD1, MEP1B, CAND1, GLCCI1, STAM2, ZNF490, ZNF473, TIPARP, SPECC1, RAD52, TESMIN, PILRB, ADAD1, DNAH11, DDX19B,
OLA1, GPHRA, USP43, RMND1, KIAA2013, HSPA13, CYP39A1, CLDN12, CCT2, CLUH, GRPEL1, DDAH1, RBBP8, TBC1D10B, ESYT3, TDRD6, MLST8, RGPD6, TUBGCP5, ITPRIP, LRIF1, CDC20, EPPK1, CCDC187, GSC,
LYSMD3, ZNF607, TBPL1, ATL3, DHRSX, ALKBH2, MYT1L, NGRN, APOLD1, INHA, FNDC7, IKBIP, PRR19, DGCR8, TTC3, EPPIN-WFDC6, LRRC41, ERCC6, CELF1, FDXR, SREK1, OR56A4, TGIF2LX, ATRIP, ADAM20,
SLC25A36, ZNF318, ZNF24, NANOGNB, SEPTIN10, DRC2, LMBR1L, SLC4A3, USP19, PUS7L, PABIR3, POFUT2, PRKAA1, OR13C5, DZIP1L, TSPY10, SELENBP1, TPTE2, CFAP69, TMBIM6, ZNF165, DYRK3, CWC15, PFKFB4, WASF1,
NRM, IFT70A, HIPK1, SPEF2, KAZN, DEDD, XKR9, SLC48A1, CNOT8, SCML2, TAF9, EDRF1, FOXD4, HDAC11, IL16, PDE4D, RHBDD1, ARHGEF7, PHLDB3, EGFLAM, SIRT7, ARHGAP36, SEPTIN12, RNF217, H6PD,
ETF1, ELOVL2, TNKS2, RASGRP1, MAGEA6, SPATA46, SLC6A16, MAGEB18, KDELR2, RPL37A, RNF39, BBS4, ZMYND8, PSMA5, MED29, WDR45, PLS1, SPATA6, TEKT3, CILP, TRAF5, ZNF532, FNDC1, ACTL8, AGPAT3,
CHD6, FRMD1, MAP3K15, DDX43, WASHC4, SRCAP, MICAL1, VPS41, BPIFA3, CTAGE1, ZNF608, ZNF436, PPP1R12A, SGPL1, SPAG11A, ZMAT2, PHC2, AKAP14, PIGN, ANKRD20A1, ENOX1, ADAMTS13, KCNU1, TUBA3E, MAGEA9,
ODAD2, WDR47, IST1, COPE, SIK3, MAJIN, NEDD1, ZNF550, ZNF420, PPT1, QSOX2, RINT1, GAD1, PPP6R1, EXOC4, CIP2A, GKAP1, PDXDC1, CDKL3, TEX55, ARHGAP33, IQUB, DDX24, TPK1, SAP130,
ARRB2, AK7, TLE3, PPP2R2D, FAM170B, ZBTB6, SPATA31A7, SNX14, MFAP3L, RNF212, PLEKHG4, NXF2B, ARMC12, LPAR1, S1PR3, PXYLP1, SESN2, CREB1, MAP3K2, NEK8, S100Z, PP2D1, HIC2, OPLAH, CFAP97,
ARL15, ZFY, KIF20B, COX6A1, PLCG1, AKR1E2, EIF5, BOD1, ANKMY1, E2F8, OR51G1, CPSF2, PLAC9, SEPTIN14, FRYL, PDPR, ANKRD12, DEFB123, OR4M1, TDRD7, ATP6V0A1, EMC1, CTCFL, XPC, ZBTB17,
DRC7, SPATA19, BBX, OR8B8, TECPR1, ZKSCAN8, SH2D3C, AIDA, CNNM3, SUV39H2, ZFP91, RPGRIP1L, CCIN, ZNF782, ADAM21, PLEKHN1, RFESD, KIF3B, PODN, CCDC12, WAC, FGF22, KCNMB3, DONSON, CAPSL,
ZCCHC14, HERPUD1, ZNRF4, IPPK, COMMD4, USP2, USP36, NUP210L, IZUMO4, ENTHD1, EIF2B4, VWA5B1, DHX29, CATSPERT, DAOA, CPXM2, SNX11, ARMCX3, ACTL7B, RNF182, KIF24, SLC9B2, FANK1, ZBTB44, DAZAP2,
FBXO7, GLYR1, EFCAB10, LVRN, ADAM33, OR5K1, SLC46A2, MAGEB1, MTUS1, PRKRA, NCOA7, WSCD2, DNAAF6, ZNF221, SIRT3, DENND6A, SPACA5, KLHL12, ZNF419, ALPK3, ALDH5A1, DYNLRB1, EFHD2, GPBP1L1, SPHK1,
TTC39A, NFS1, SPRTN, TRIM6-TRIM34, AKT3, KLHDC9, PROSER3, OR10C1, CAMK2B, ASXL1, DEFB107B, ZNHIT6, CYLC2, DNAJC5B, TXNDC16, UBR7, H2AP, TTK, PSMA6, GARIN1B, TNP1, EIF4G3, NEDD4L, WASHC3, CSRP3,
SAXO4, MXD3, SUN5, ACYP1, TRIM24, ERP29, HECTD1, RPRD2, PAAF1, BBOF1, RIC8B, FBXO15, ELMOD2, CLIP4, CFAP91, SMYD2, PLAGL2, MCCC2, TASOR2, LANCL1, TIMM17A, BTBD1, KBTBD7, CATSPERH, DMRTA2,
SLC30A3, CFAP45, CDH2, DNAJB8, MOK, CYTH2, RO60, DECR2, ANAPC7, TXNRD2, POC1A, PRKAR1A, SNCAIP, NUDCD2, TADA3, FAM161B, RPS6, CALR3, MYO18A, RASD1, APMAP, TM2D1, ORMDL3, C2CD2, MCPH1,
SLC25A35, ILKAP, TMPRSS2, POGLUT3, RGS11, ISY1-RAB43, ZMYM6, SPACA1, REC114, ZCCHC13, TRAF6, SHB, PTGR3, SMNDC1, OR12D3, TMEM106A, CETN1, CCDC180, RAD23A, PAPOLB, RETSAT, WWP2, TMEM185A, KIF18A, FAM20A,
MAD2L1, PSTPIP2, SPTY2D1, DLGAP2, RPL15, TSNAX, KCND1, OR1J2, TSGA10IP, AP4E1, METTL15, CABLES1, ZC3H18, RBM7, NICN1, SEC23A, IL4I1, ZNF133, LEMD3, TXNRD1, NUBPL, SIRT1, RSPH10B, ODAD1, OR2H1,
NFRKB, SLC19A2, ACE, MMP1, GSTM3, SPDYE1, CDH24, NT5C1B-RDH14, GPATCH11, BCL2, SPATA2, DNAI2, ARV1, ZNF816, GTSF1, MAGED2, SETD3, LAMP3, TNS2, RBM46, CCDC102B, NLRP4, DUSP7, PCDHB16, DYDC2,
OR5T2, ENSA, PLEKHM2, CDK5, TLE5, OR2L3, KDM4C, CCDC112, PRPS1L1, EIF5B, RGS3, EIF4E, OOSP2, GLRX2, NUP155, FREM1, WDR41, NPHP4, MAMDC2, INO80, MOV10, SGSH, MANSC1, RPL10L, SGMS1,
RHOBTB1, EPHA6, NCKAP5, PTP4A2, ZNF704, TMEM167A, LYRM2, CKAP2L, VPS4B, MSH2, TTC28, PIDD1, EXOC3L2, TSSK4, AZIN2, INCENP, HMCN2, PUS1, RAD9A, ANAPC4, SRL, FEM1C, SYPL1, CLEC10A, ZNF687,
ZNF395, DNLZ, KIAA1549, USPL1, SOX6, AK8, RNASEH2B, ISL1, TTC7A, EFCAB12, SHCBP1L, CETN3, LETM1, ZNF512, RBM33, CFAP65, ZKSCAN3, OR52H1, INTS6, FGD5, CDKN2AIP, COPB2, ZNF543, VSIG10, LYPD6,
ZXDC, CTNNBL1, PGK1, FBF1, CNOT4, TOP3A, SPPL3, CCDC90B, ARTN, ZNF564, DRC11, TBC1D5, ESPN, LSM14B, TJAP1, TEKT5, SLC44A5, PCNP, HYDIN, OTUD7B, HDHD2, RTTN, OR2J3, SLF1, CEP76,
TRIM61, DUSP10, DPY19L2, FSD1, PRKACB, CDADC1, RAB40C, ADORA3, CCDC63, CCDC14, FATE1, CD300LG, GBE1, PRRC2C, VSNL1, OPALIN, PGM3, TEAD2, HIPK2, PRSS37, ATF7IP2, PALS2, DEFB119, ZNF431, ZFP90,
UNK, FBXO21, CEP192, HYCC1, AQP8, CFAP100, MEIS3, SLC25A32, PRRT2, SPACA3, SYT8, CFAP58, PLCH1, BUB1, MARF1, PEG10, CC2D1B, PPP4R3C, ZNG1E, RETREG2, CDH13, CUL9, NASP, GRB10, AP2B1,
POLGARF, SLC9C2, IZUMO1, TTBK1, HBP1, ZMYND10, RHOXF2, CCDC110, PROKR2, SMG8, TBC1D3B, SERP1, PELI1, ZNF672, CMTM2, SNX1, NUMB, ARFGAP1, ABCF1, SOHLH1, LMNTD1, MYC, CFAP74, ASF1B, RASSF8,
SPIRE1, SLAIN1, ZNF346, GNPDA1, LATS2, RNF138, SELENOO, OR10S1, ITPRIPL1, ZDHHC17, KCNT1, SEPTIN4, DDX25, MCM3, PEMT, ZNF829, IPO7, RNF44, RIMBP3, RPL3, TBCD, FBH1, OTOA, TCP11, SOX9,
OR5A2, RCBTB1, ANO10, SMAP1, MMS22L, ETFBKMT, TEKT2, KIF22, TSPYL2, AMN1, TSGA10, THEMIS2, DAGLB, SYPL2, SLC36A1, RBMXL2, GARIN3, CHMP7, ATP6AP1, SOCS5, PROCA1, DDX28, CEP112, HOXB4, CLEC20A,
MLLT3, CCNB3, RABL3, DZANK1, OR6F1, BTBD6, NISCH, TAOK2, TAF1L, TLK2, OR8K1, DNAH5, USP9X, PSAPL1, ZDHHC23, GAPVD1, MIER3, CYB5R4, ANAPC11, VPS54, KRT72, RPS20, POC1B, PCF11, ZFP42,
ZNF606, NEU3, DMD, LRTOMT, ARHGAP22, FAHD2B, CLIC1, PCP2, DNAH17, IPO5, RNF32, PGAP2, PPP1R13L, TNFAIP3, MICU2, SLFNL1, FOXA1, ATP8B2, ERCC6L2, IQCF3, LRRC3B, BLTP1, ARHGEF40, SLC22A14, IKZF2,
ELMO2, SLC9C1, PUDP, UGT3A1, ZNF212, SRP19, FSCN3, SUMO2, ZNF398, CEP44, PRSS57, POFUT4, NIT2, DYDC1, CRISP2, CDK17, SCAND3, SLC41A1, SMPD4, B3GNT2, RASA3, SLK, NUP42, THAP6, CATSPERD,
KASH5, NBPF11, ADO, GMEB2, ZNF692, MYL12A, CCDC146, AFG2A, SHARPIN, ANKAR, EML5, TAF15, BRAT1, STK25, NACA2, SPEF1, OLFML2B, GMCL2, OSTM1, SETDB2, ZNF746, STK31, NCEH1, LETM2, PRND,
WDSUB1, UNC5B, CNTROB, OR1Q1, SETD4, CTAGE8, RANBP3L, PPP1R2C, ARMC2, AHCYL1, ARHGAP30, IFT172, ESCO2, PAQR7, PLXNA4, ANKRD31, RIPPLY3, DNAJC10, SAYSD1, GML, CTSS, CHEK1, DCTD, ODAD4, LMBRD2,
ZBBX, GNAL, ACTRT2, PRDX5, ZNF653, BAG6, FAM111B, CBLL1, RSPO2, BTRC, ZNF638, TRMT10A, DNAJA4, OR5L2, ZNF433, DMRT1, AKAP8, CNN1, FAM163A, IQCN, FAM8A1, NEIL1, MROH7, LYZL1, SPATA33,
ANXA2, INSL6, SLC44A2, ZNF454, SPATA20, CAPZA3, TSACC, RFX7, ADCY10, OR2A12, ZNF551, ARHGEF10, ZDHHC20, INTS7, MTX1, FOXK1, ERLN, NRBP2, THOC2, OR6X1, PLSCR4, NCAM2, CRYGB, JAKMIP1, MFAP3,
SPATA31E1, LCA5L, RECQL4, PDE1B, CIPC, FNDC3B, ZNF626, FSCB, GRAMD1C, GCNT7, UBL4B, LIAS, ATP8A2, SHC4, TM2D2, ITGAV, ARHGAP44, SUPT20H, PPP1R35, ARFGEF1, ZNF658, CSPP1, ARHGEF39, GCNA, GGA1,
KPNA2, EEIG1, ASIC3, RGPD2, RPAP1, GRSF1, ING1, GUCA1ANB-GUCA1A, ACTR8, TTLL1, MRTFB, TOMM40, SNAP91, NMUR1, DGAT2, KLHL28, NAIP, OR10AD1, ZNF841, GGPS1, LYPLA1, RFX1, GFI1, CRYZ, INHBA,
PLPP6, TSPAN1, ASRGL1, GOLPH3, RHBDL2, CCDC86, CUL4B, CHDH, OR2M3, UMODL1, SLC10A1, MAK16, WEE1, NLRC4, DNAH7, MATR3, SATL1, IRAG2, ELAVL2, DNAJC15, NOP53, ATL2, CCZ1B, HMGB1, WIPF2,
AKR1C8, RFX3, RAD9B, ZNF19, GNAI2, XPO6, CEND1, SKA3, AXDND1, PNMA3, SSX2IP, ETV6, KNSTRN, OR2M4, SF3B2, PREPL, FBXL19, SEMA3D, ZCCHC4, HSFX2, ACP4, PTPN2, BAZ1B, GRHL3, TRIM22,
BCAR3, GLG1, GARIN2, ZBTB33, HADHA, ZNF345, BEND4, PRKD1, EMSY, UBR2, RNF113B, KIFAP3, EIF2AK3, ZSCAN5A, PCGF5, MRPS31, GJA9, DCAF11, FBXW5, POMT2, MAN2A2, ZNF257, PPM1J, ASB5, AKAP13,
RSPH9, RAB18, MTMR6, ZNF135, MCM10, MARCHF10, ENKUR, SLC22A16, SMG6, CCDC169-SOHLH2, MSTO1, GPAT3, HSDL2, GSN, GGN, MLF1, CYB5R2, PGAP1, AP1M2, ERICH3, GOT1L1, ANKRD27, ABCC12, BRS3, FBXO11,
LPAR6, SEC16A, MED22, EML3, LHX8, SLIT3, CNST, CARNMT1, CTPS1, ABHD11, ITPRID2, DDX4, HOMER2, GABRB3, ASCC3, ABHD2, UBE3D, MMP28, NFATC4, MICAL3, USF1, DERPC, NUP153, CCRL2, HASPIN,
PCGF6, ARL13A, AREL1, CDK5RAP2, PEX19, ZSWIM3, RPTOR, CCDC33, GARIN1A, TLK1, ZNF502, MED4, THPO, TP73, SOX30, ZNF716, AHCY, TYRO3, GTF2H2C, TIGD4, TAB2, AMPD2, CLTC, BCL2L13, DUSP19,
PARD3, CFAP61, GOLGA1, ZNF507, OR2AT4, RNFT1, ACAD10, SUN1, PARP12, CDH12, ZNF547, GNG5, APLF, DBF4, PLAAT1, GOLGA8B, HSD3B7, TEX2, SPCS2, GORASP2, EP400, SPATA31D4, UBTF, CSTL1, RBM5,
OR5A1, ZDHHC19, UHMK1, CCP110, SNRNP48, SENP5, MSANTD1, AGXT2, BAG2, PDZRN3, ERO1B, NOX5, OTUD4, CDC25C, DNAJB6, HORMAD1, CACYBP, EPS8, TMEM63C, GAPDHS, WHRN, LRRC19, MTHFD2L, GIGYF2, MIB2,
HLTF, SPANXB1, CCDC42, CIZ1, PPIP5K1, HHAT, HDAC5, POMT1, CC2D2B, TSPYL6, CPA5, ZNF202, KCTD17, NAT10, ZNF233, UHRF2, OR5C1, STON1-GTF2A1L, AP5S1, DLEC1, EML6, RAI14, MYO7A, TENT4B, CRYBG3,
ULK4, FAM170A, NPAT, FXR1, OR9K2, PM20D2, NXT2, PPP2R5A, KLHL7, LRRC52, ARPP21, KLK11, TGIF2LY, ANKRD45, ATPSCKMT, PLPP5, TTC21A, ACACA, APOL3, FIGNL1, BEND2, RCC1L, RSPH6A, POLG2, FHL5,
WDR45B, ZDHHC13, OR2A14, ZNF326, KPNA5, ANKRD26, PPP2R1B, PRSS54, ARL4C, USP25, KIAA0319L, GART, DDIAS, DUSP4, USP32, TMEM135, WDR44, KMT2B, GLUL, TK2, MYOZ3, FBXO9, TP53INP2, SEPTIN6, ZSCAN21,
RBPJ, PLCB2, SLC16A9, PDGFC, SECISBP2L, KLF7, REV1, GRID1, GSTM1, DEFB127, ZNF106, ZNF546, PLBD2, ADAM18, HNRNPAB, EIF3A, LYZL6, MKRN1, ZNF223, KIF2C, PGK2, TJP3, HDAC4, MAN1B1, RMDN2,
DSE, TP53BP2, ATXN7, RAD51AP2, PRKD3, TP53TG5, ZNF846, ARID2, STKLD1, CRYGD, MAP2K4, ASB17, KLHL35, GLRX5, COG2, TEKT4, OR11A1, SPAG1, OR52E8, LGI4, MSMO1, CSNK1G3, WBP4, ZNF611, PCDHB8,
ZNF575, TBC1D7, ZFP41, GSG1, MAGED4, SLC36A2, OPA3, ELL3, DDX10, MAN2C1, ARSD, GALNTL5, RNF145, OR8J1, RANBP3, BLZF1, TDRD1, SPACA6, FUT4, DUSP15, TTLL10, ALDH1B1, TWF2, OSGIN2, FARP2,
SUPT4H1, DCTN4, ITPRID1, UBXN7, NME5, TMEM25, ADPGK, SPANXD, CUL5, IL7R, HINFP, ADGB, RAPGEF4, FKBP5, PRDM9, RFFL, PLAAT4, NFXL1, POU5F2, SLC25A1, NANOS1, GPX4, DMRTC2, PIF1, TARS1,
RAB33B, CNOT12, MROH1, MAGEA9B, MRPL33, KIFC1, CEP128, ZFYVE27, MTR, TFIP11, GNA11, TRIM17, CGAS, NXF2, DMTF1, POU4F2, AATF, TELO2, SEC63, ZNF385B, DENND6B, PSMD6, MDH1B, ARHGAP20, KCMF1,
XK, DNAL4, ACSS1, TCP1, GPR18, SEC13, ZNF711, KRTAP11-1, NTMT1, FKBP6, KHDRBS3, KRT33A, ANKRD37, DZIP1, BBS5, HARBI1, CYS1, CCDC59, JRKL, LSG1, CENPU, SERINC1, WASHC2C, RPL21, SH3YL1,
ASB7, DERL3, NIPBL, FTL, DMRTA1, PLCB1, HDAC2, BLTP2, URI1, DYNC1I2, ACKR3, PELP1, PSMD12, SSMEM1, TAX1BP1, DEUP1, CDR2, TM4SF19, FAM133B, ZNF680, ARHGAP11B, LYZL2, PLAA, POLR1A, MAU2,
TUBA3D, IL17RE, ATP5F1A, MED8, IER5, OR4K1, BMPR1A, TRIML2, CKAP2, PPP1R2B, THRA, LAMB4, STAT4, GPR135, TOLLIP, MEF2D, SIRPD, DEFB121, PIGF, BRMS1L, CEP85L, WBP2NL, ITGB3BP, SDCCAG8, ZNF267,
SPG11, TRMT61A, LBX1, NBPF4, NR6A1, ZFR, GPR87, ERVW-1, SPATA9, HYCC2, LRAT, FGFR1, PTPDC1, PPP1R18, XIRP2, PSMD8, SMYD3, TLR3, ZER1, SHCBP1, CNBD2, MEF2B, TSHZ3, OR10J1, IFT54,
ABCC11, TEX14, FCGR2A, MITD1, YOD1, TENT5C, DNAJA1, PARN, ZNF184, PIWIL2, SEC16B, GAREM1, ARHGAP12, DNTT, TTC4, ZNF487, TARM1, PSMD5, EDEM1, GIPC2, ADRA2A, AHNAK2, NEK10, CERS3, MPP7,
GID4, RBMX, VPS72, OTUD6A, LARP7, RABGEF1, MBD4, TUT1, IHO1, SPATS2, KRTDAP, JAZF1, RALGAPB, CUL3, ECM1, ZRANB1, SCYL3, PCYT2, SHBG, REXO5, CDY2B, SLC6A8, CCNYL1, LRRK2, RCBTB2,
RSRP1, TBCE, ZNF84, WFDC11, XPNPEP3, RBM17, SACK1F, ERMP1, CCNY, KPNA4, FYTTD1, H3-5, KCTD3, CST9L, MAP4K4, IRGC, CWC22, RAP2C, NOSTRIN, TEKTL1, PAFAH1B2, ETV5, SPSB3, THOP1, MGAT4C,
CEP43, ANKRD34A, GPAT2, RBM4, RGPD5, FAM111A, ABCA12, ZNF227, IGFBPL1, LCA5, KCTD18, SPACA5B, KRTAP5-3, CSTF1, MYRIP, KCTD19, BLOC1S3, BTG4, TBC1D32, ARHGEF26, AQP5, BRF1, UBE2L3, USP6NL, SSX2,
SFI1, LRRN1, SPA17, EGR3, SPAG6, DRC8, DIS3L2, ZMYM2, BPIFB1, ADAD2, ZNF714, TRPC6, ALDH9A1, ASPG, PPIL6, CCDC40, EPPIN, FBXL7, IGLL1, TYW3, PRPF38B, KATNAL2, WDR20, SUMF1, CCDC34,
SEC31B, OR9A4, AOPEP, MTCL1, WDR13, KEL, WIPI1, ARGLU1, ZNF676, PIWIL1, NCAPG, STK39, USP21, PSMA8, ARHGEF3, SLC35F2, PPP6R2, GARIN4, NCOA4, HSPA4L, IQCE, IPO13, FAM209B, TTLL7, KIDINS220,
DEFB118, GSTM4, FANCM, TPX2, ART5, GPBP1, NFX1, CDC50A, TTC8, ZNF700, FBXW10, RPS23, ZNF618, LSR, CNKSR2, NOTO, PSIP1, PANK2, SIAE, OR6V1, DNAH8, NCAPG2, OSER1, EFCAB6, TMEM18,
SCAPER, KRT23, KREMEN2, RBMXL3, NPM1, TEX10, SLC10A6, DNAI7, DCDC1, GTPBP2, DMRT3, POLL, MROH2B, CHPF, CARS1, CNOT2, PRUNE1, TRIM37, BTBD7, PNLDC1, BRD10, DNHD1, PRICKLE1, SEMA3C, TMEM117,
ATPAF1, TXNDC9, ABRAXAS1, USP40, TGFB1I1, TTLL3, ADAM32, RNASEH1, SNX17, POGZ, REST, COG4, H2BC1, RPS12, GAA, HSPB7, ZNF730, PTK7, PAPLN, SMARCAD1, RBMY1F, HENMT1, PTGES3, SPAG8, COPB1,
TEX19, CNTD1, GPRIN1, STK10, TJP2, CYB5B, CD2BP2, MFN1, WNT1, SYCE1, POU2F3, ZNF667, ATP11C, KRTAP21-3, LRTM3, RUVBL2, RNF185, ZAN, SOFU1, KCNJ13, KHDC3L, PCBP2, ISG20L2, MYL5, PCSK4,
ZBTB10, MGA, CDK16, KMT2C, ZNF266, RAD51, SIAH1, YTHDF1, NUTM1, DEFB129, FBXO24, UGT8, ZNF511, PWWP3B, TSHZ2, RGMA, HSFX1, SOX5, WDR26, DAW1, VPS39, RNF114, ZBTB14, IMP4, GIMAP7,
NSMCE3, CYTH1, DEFB107A, OR6K2, CENPC, TMEM31, GPN1, KRTAP6-2, TLR7, DIO2, STPG3, HP1BP3, PSMA3, PSMD1, FAM181A, CNNM1, TMED5, CREM, SPPL2C, MYO9A, KCNK6, TDRP, COX6B2, SNRNP70, PIP4P1,
USP9Y, MAMDC4, CDYL, ARID3B, SEL1L2, CDNF, IQGAP2, KIAA0586, TAF7L, L3MBTL4, ANKRD44, DCAF16, DNAH2, TBC1D3I, ZC3H14, PEX11B, SPACA9, GDF6, IL25, BCKDHB, RAG2, DCAF1, SYCP3, ZNF677, SNRNP27,
IKBKB, PIGL, RMI1, EXTL3, MOB2, BAHD1, CASC3, ATG16L1, SPAG16, HACD2, NEIL2, CIB4, IPO8, SYCP1, MAGEB3, GLB1, APOBEC4, BAZ2A, GSTM2, MYO7B, ACOT9, CCT5, TMCO5A, XPR1, CDK15,
C1QTNF7, TACC2, POC5, JHY, UBA2, GSTCD, DR1, KIF3A, PKD1L1, DBN1, ATOSA, CCDC93, CAPN11, ELP2, SLC2A4RG, RPS6KA1, ZCWPW1, ACVR2A, GPCPD1, UPF2, ENGASE, ZSWIM2, CCDC116, NACA, KBTBD12,
CLEC4M, SMG7, SIRAL2, RANBP17, GPRC5B, ZNF347, TRIM11, MAPK15, ARL6, UBN2, TMEM67, MATN2, TEX101, LAMP1, HSPB9, PNPLA8, LY86, CAMSAP1, INO80D, XAF1, NLRP2, CMTR2, CCNA1, UBXN10, RRAD,
SRSF12, PIP4K2C, TAF6L, ASMTL, CCDC62, CAND2, MLLT6, DHCR7, GNS, ADAMTSL5, SEPTIN2, NHS, PPP3R2, CCDC68, ADAM7, RAB11FIP5, RRP1B, PLAAT5, OBI1, XPO5, FNDC8, SPATA2L, EFR3A, CDK12, ARHGEF6

Gene set: GONAD
